Gene set: regulation of circadian rhythm (GO:0042752)
Species: Danio rerio
Database: FishEnrichr library GO Biological Process GeneRIF Predicted zscore
Set type: genes predicted for the term from their co-expression with genes already linked to it

Genes (63):
- npas4a (neuronal PAS domain protein 4a)
- cnr1 (cannabinoid receptor 1)
- cyp21a2 (cytochrome P450 family 21 subfamily A member 2)
- nr4a3 (nuclear receptor subfamily 4, group A, member 3)
- prkcz (protein kinase C, zeta)
- fgf23 (fibroblast growth factor 23)
- bbs7 (Bardet-Biedl syndrome 7)
- per2 (period circadian clock 2)
- asic1a (acid sensing ion channel subunit 1a)
- dlx6a (distal-less homeobox 6a)
- mtf1 (metal-regulatory transcription factor 1)
- LOC100149700
- disp1 (dispatched RND transporter family member 1)
- tcf7l2 (transcription factor 7 like 2)
- fgf1a (fibroblast growth factor 1a)
- atp6v1h (ATPase H+ transporting V1 subunit H)
- hdac9b (histone deacetylase 9b)
- pth4 (parathyroid hormone 4)
- dnaaf11 (dynein axonemal assembly factor 11)
- celf2 (cugbp, Elav-like family member 2)
- msi2b (musashi RNA-binding protein 2b)
- ndr2 (nodal-related 2)
- cyp11a1.2 (cytochrome P450 family 11 subfamily A member 1, tandem duplicate 2)
- ly86 (lymphocyte antigen 86)
- kif1b (kinesin family member 1B)
- pcdh15a (protocadherin-related 15a)
- snx25 (sorting nexin 25)
- olfm1b (olfactomedin 1b)
- pgr (progesterone receptor)
- tefa (TEF transcription factor, PAR bZIP family member a)
- nsfa (N-ethylmaleimide-sensitive factor a)
- gdnfa (glial cell derived neurotrophic factor a)
- fosab (Fos proto-oncogene, AP-1 transcription factor subunit b)
- zic3 (zic family member 3 heterotaxy 1 (odd-paired homolog, Drosophila))
- hsp70.3 (heat shock cognate 70-kd protein, tandem duplicate 3)
- ifng1r (interferon gamma related)
- scube1 (signal peptide, CUB domain, EGF-like 1)
- tmem41b (transmembrane protein 41B)
- dmrt1 (doublesex and mab-3 related transcription factor 1)
- abcc5 (ATP binding cassette subfamily C member 5)
- cc2d2a (coiled-coil and C2 domain containing 2A)
- hsp90aa1.2 (heat shock protein 90 alpha family class A member 1, tandem duplicate 2)
- myo7aa (myosin VIIAa)
- lurap1 (leucine rich adaptor protein 1)
- reep6 (receptor accessory protein 6)
- sim1a (SIM bHLH transcription factor 1a)
- nr5a1a (nuclear receptor subfamily 5, group A, member 1a)
- aicda (activation induced cytidine deaminase)
- amh (anti-Mullerian hormone)
- lnx1 (ligand of numb-protein X 1)
- lepr (leptin receptor)
- avpr1ab (arginine vasopressin receptor 1Ab)
- twsg1a (twisted gastrulation BMP signaling modulator 1a)
- homer1b (homer scaffold protein 1b)
- mapk8b (mitogen-activated protein kinase 8b)
- nptx2a (neuronal pentraxin 2a)
- gsdf (gonadal somatic cell derived factor)
- mboat4 (membrane bound O-acyltransferase domain containing 4)
- stmn4 (stathmin-like 4)
- slit2 (slit homolog 2 (Drosophila))
- slc4a1b (solute carrier family 4 member 1b (Diego blood group))
- gcgrb (glucagon receptor b)
- kctd12.1 (potassium channel tetramerization domain containing 12, tandem duplicate 1)
